Relations of Homo sapiens EIF1AY in curated interaction databases, through Pathway Commons

EIF1AY interacts with ACE2 (BioGRID) [PMID 36057605]; ATXN1 (IntAct/BioGRID/HPRD) [PMID 16713569, 32814053]; BCAR1 (BioGRID) [PMID 33001583]; CD74 (IntAct) [PMID 30833792]; CUL3 (IntAct/BioGRID) [PMID 21145461]; DDX60 (IntAct) [PMID 30833792]; EGFR (BioGRID) [PMID 28065597]; EIF1AX (IntAct/BioGRID) [PMID 28514442, 33961781]; EIF5 (HPRD) [PMID 12569173]; EIF5B (IntAct) [PMID 12569173]; ENG (IntAct/BioGRID) [PMID 31540324]; FOXA1 (BioGRID) [PMID 27926873]; HEXIM1 (BioGRID) [PMID 29845934]; HNF4A (IntAct/BioGRID) [PMID 25910212]; HTT (IntAct) [PMID 32814053]; HUWE1 (BioGRID) [PMID 25147182]; IMMP1L (IntAct/BioGRID) [PMID 31617661]; IMMP2L (IntAct/BioGRID) [PMID 31617661]; KLHL36 (IntAct/BioGRID) [PMID 28514442, 33961781]; LARP7 (BioGRID) [PMID 29845934]; MAP2K3 (IntAct/BioGRID) [PMID 31980649]; MEPCE (BioGRID) [PMID 29845934]; PHB1 (BioGRID) [PMID 27025967]; PLEKHA4 (BioGRID) [PMID 31091453]; PRKD1 (IntAct/BioGRID) [PMID 31980649].
EIF1AY interacts with SRPK2 (IntAct/BioGRID) [PMID 23602568]; TNIP1 (BioGRID) [PMID 36898370]; TRIM67 (BioGRID) [PMID 36215168]; UBE2O (BioGRID) [PMID 36273042]; ZRANB1 (BioGRID) [PMID 35944360].